GO term: histone H3K36me/H3K36me2 demethylase activity
Species: Mus musculus
Database: Gene Ontology annotations
Description: Catalysis of the removal of a methyl group from a di- or a monomethyl-lysine residue at position 36 of the histone H3 protein. This is a dioxygenase reaction that is dependent on Fe(II) and 2-oxoglutarate.
Identifier: GO:0140680
Synonyms: histone H3-di/monomethyl-lysine-36 demethylase activity
Parent terms: is a histone H3K36 demethylase activity
Aspect: molecular function
Evidence codes: EXP inferred from experiment; IEA electronic annotation; ISO sequence orthology; ISS sequence or structural similarity

Genes annotated directly (3):
- Kdm2a (lysine (K)-specific demethylase 2A): enables, IEA; ISS; ISO
- Kdm2b (lysine (K)-specific demethylase 2B): enables, IEA; ISS; ISO
- Riox1 (ribosomal oxygenase 1): enables, EXP PMID:19927124; IEA
